CHRNA1 (Homo sapiens): relations recorded in MSigDB transcription factor motif sets

CHRNA1 has its expression controlled by ELK1; LEF1; MEIS1; REPIN1; TCF3; TEAD1.